Organism: Bos taurus
Source: Gene Ontology annotations
Aspect: molecular function
Evidence codes: IBA biological aspect of ancestor; IEA electronic annotation; ISS sequence or structural similarity

Genes annotated directly (3):
- ITPR3 (inositol 1,4,5-trisphosphate receptor type 3): enables, IEA; ISS
- ITPR1 (inositol 1,4,5-trisphosphate receptor type 1): enables, ISS
- TRPA1 (transient receptor potential cation channel subfamily A member 1): enables, IBA; IEA

Genes annotated directly: enables, IEA (5):
- A0AAA9S9T4
- RYR3 (ryanodine receptor 3)
- RYR2 (ryanodine receptor 2)
- TRPM2 (transient receptor potential cation channel subfamily M member 2)
- ITPR2 (inositol 1,4,5-trisphosphate receptor type 2)

Further genes annotated to more specific terms (3):
MCOLN1, RYR1, TPCN2

GO term: intracellularly gated calcium channel activity
Enables the transmembrane transfer of a calcium ion by a channel that opens when a specific intracellular ligand has been bound by the channel complex or one of its constituent parts.
Identifier: GO:0015278
Synonyms: calcium-release channel activity
Parent terms: is a intracellularly ligand-gated monoatomic ion channel activity; is a ligand-gated calcium channel activity
Child terms with annotated genes: inositol 1,4,5-trisphosphate-gated calcium channel activity (4); calcium-induced calcium release activity (3); NAADP-sensitive calcium-release channel activity (2)
